ASB15 (Homo sapiens): relations recorded in curated interaction databases

ASB15 interacts with ACLY (BioGRID) [PMID 24337577]; AGL (BioGRID) [PMID 24337577]; CCDC13 (IntAct/BioGRID) [PMID 32296183]; CCDC187 (BioGRID) [PMID 32296183]; CUL5 (BioGRID) [PMID 24337577]; DHRS2 (BioGRID) [PMID 24337577]; DLD (BioGRID) [PMID 24337577]; ELOB (BioGRID) [PMID 24337577]; ELOC (BioGRID) [PMID 24337577]; FTH1 (BioGRID) [PMID 24337577]; GAPDH (BioGRID) [PMID 24337577]; GEM (IntAct/BioGRID) [PMID 32296183]; GPI (BioGRID) [PMID 24337577]; GPSM3 (IntAct/BioGRID) [PMID 32296183]; HDAC4 (IntAct/BioGRID) [PMID 32296183]; IPO5 (BioGRID) [PMID 24337577]; KANK2 (IntAct/BioGRID) [PMID 32296183]; KRT75 (IntAct/BioGRID) [PMID 32296183]; LMO1 (IntAct/BioGRID) [PMID 32296183]; MIF (BioGRID) [PMID 24337577]; PRKN (BioGRID) [PMID 35256949]; PRPF31 (IntAct/BioGRID) [PMID 32296183]; PRPF8 (BioGRID) [PMID 24337577]; PRR35 (IntAct/BioGRID) [PMID 32296183]; RPS16 (BioGRID) [PMID 24337577].
ASB15 interacts with SKIC8 (BioGRID) [PMID 24337577]; SVIL (BioGRID) [PMID 24337577]; USHBP1 (IntAct/BioGRID) [PMID 32296183]; USP9X (BioGRID) [PMID 24337577]; VIM (BioGRID) [PMID 24337577]; WDR77 (BioGRID) [PMID 24337577]; ZFYVE26 (IntAct/BioGRID) [PMID 32296183]; ZNF587 (IntAct/BioGRID) [PMID 32296183].